Transcription factor: NR2F2 (nuclear receptor subfamily 2 group F member 2)
Species: Homo sapiens
Database: ChEA3 tissue library, all tissues
Content: genes co-expressed with the factor in samples of this tissue

Co-expressed genes (300):
NR2F1, EDNRA, FZD1, MEOX2, IER5L, SIX1, ARHGEF17, PTMS, HOXD10, PLBD2, CKAP4, NLGN2, MYO1C, NFATC4, TIMP2, EHD2, AC009336.19, PXDN, WIF1, DKK2, CDKL2, PDGFRB, TGFB2, CMIP, LAMC1,
KIRREL1, LOXL2, FOXD1, HOXD9, FZD10, NID1, SELENON, PNMA5, TBX2, TNFRSF19, MYOF, IRS1, FKBP10, NOTCH3, LAMB2, ZNF503, SERPINH1, PCGF2, TEAD1, COL5A2, SMARCA4, SYDE1, TSPAN9, CDC42BPB, LAMB1,
FOXF2, CAVIN1, BCAR1, FSTL1, HOXD3, KANK2, FRMD4A, EXT1, ADAMTS1, PARVA, KB-1562D12.2, ADGRA2, CCN1, TBX18, WLS, ATN1, CCDC3, DDR2, COL5A1, MARCKSL1, RBFOX2, EFEMP2, FOXL1, KCNJ8, ZNF703,
MARVELD1, SOSTDC1, ADAMTS18, TRIOBP, CRIM1, CCND1, CSNK1E, EVC, PLXDC1, PCDHGB1, TMTC2, PHETA1, PLEKHG2, ECE1, XAGE2, RHBDF1, FZD2, YAP1, RBMS2, RP1-130L23.1, TOB2, CACNA1H, PRRC2B, ADAMTSL1, EPHB2,
ACTN4, DVL3, AFAP1, ABL1, CDC50B, ADCY6, AMOTL1, TEAD2, AMOTL2, POU4F2, HDLBP, BGN, PLXNA3, COL4A5, FOXS1, SMAD3, MT-ATP8, RPL37A, NID2, F2R, BCORL1, TPBG, DENND2B, RAI1, HOXD4,
SCARF2, CNOT12, PAFAH1B1, VIM, SORCS2, CCN2, SH3BP4, CITED2, POFUT2, VSTM4, SKI, DLC1, CALD1, SH3PXD2A, TLE1, TRAM2, ANKRD52, VANGL2, CHCHD3, GLIS2, RPL41, GSK3B, TRIM8, MID1, EBF1,
TMSB4XP4, SEPTIN11, CUEDC1, MXRA8, MTCL2, WIZ, TEAD3, HOXC11, TPM4, NXN, CD248, PDLIM7, MPRIP, CDC42EP1, TAC4, CD151, UBA1, VASN, HIGD1B, FOXC1, UACA, STC2, AUTS2, CYB5R3, LAMA4,
DAG1, GPC1, FN1, OSR1, DACT1, TNPO2, MRC2, MYL9, LZTS2, BMP7, COL1A1, FBXO17, CYTH3, SMTN, GUCY1A2, NT5DC2, PCDH18, SPARC, P3H3, RGS5, PPIC, LOXL1, PHLDA3, RPL9, ACTN1,
MEX3D, TMEM184B, SERTAD4, GNB1, CDH11, FGD1, IGFBP4, PLXNB2, COL4A2, SCRIB, PPDPF, SSH3, BASP1P1, PCDHGB5, UBFD1, CSPG4, NEO1, AKT1, SLC52A2, NYNRIN, COL16A1, NDST1, IGFBP7, RAB11FIP5, RPL6,
RAB13, NHERF2, TULP2, MTA1, ONECUT2, IGDCC3, BASP1, PCOLCE, FOXC2, HEYL, COL6A1, PTPN21, PRDM6, MYLK, MLLT1, GFRA1, DYNC1I2, B4GALT2, DCX, PLOD1, TMEM132A, PTK7, ADAMTS12, TFAP2A, NIBAN2,
SASH1, JCAD, BCL9L, ZNF618, MAST2, FOXA1, CREB3L1, SCN4B, EPHB4, SPATA2P1, GPR107, SIX4, SH3PXD2B, ZFHX4, SSC5D, RTN4, IRX5, INPPL1, BAG6, AJUBA, WNT5A, KDELR1, NBEAL1, ZC3H7B, ZNF664,
NFE2L1, ARHGAP23, TMEM132C, RASL12, HSPB1, APP, C12orf75, THBS3, TRIO, ITSN1, LTBP2, DCHS1, CACNG4, GPSM1, SLC2A4RG, MAP4, MEGF8, TBX3, AP3D1, MARCHF4, CTNND1, CHD3, CRTAP, SEMA5A, MINDY2
